Organism: Rattus norvegicus
Source: miEAA, GO Annotations indirect mature

microRNAs (1):
rno-miR-290

microRNA set: protein localization to microtubule (GO:0035372)
